Organism: Homo sapiens
Source: Enrichr library lncHUB lncRNA Co-Expression
Set type: genes whose expression correlates most with the named gene across public RNA-seq samples
Resource: https://amp.pharm.mssm.edu/lnchub/

Genes (100):
DBX2, MEST, EBF3, EXTL2, EBF1, TENM3, DCHS2, TRIL, TRO, DMRTA2, SPRY2, CNGA3, ABCD2, DCAF12L2, COL25A1, SLC1A3, TEX47, SEPTIN7, CSRP2, THBS4, OR8B8, MEOX2, TGFB2, RASL11B, FAT3,
LRRC17, PCDH18, ITM2A, CCN4, EGFR, PRSS35, CNR1, WSCD1, OR8B4, MTX3, CCDC144NL, LHFPL6, PSRC1, IGSF10, GDF1, ZNF286A, MMP16, PPEF1, TUBA1A, CORO2B, RHOJ, ZNF713, CHST10, CNN3, PLCG1,
SOX11, LRRN3, TRIB2, CCDC182, PDE7B, HLX, IGDCC4, CERS1, SCX, KCNIP1, IL17RD, KERA, ZNF521, ZFHX4, MKX, JAM2, ITPRIPL1, ODAD2, KLHL4, LPAR1, ADAMTS3, SEC61G, PDE4B, FAT4, DENND2A,
RGS6, NRN1, TSHZ2, DCHS1, ADAMTS9, FSTL5, DSEL, SPATA6, EMILIN3, TCF4, RFX4, PLA2G5, PTN, SEMA6D, CEP41, POU3F2, GAS2, FOXG1, TMPO, MT3, TNMD, KLHDC8A, H2BC14, MEOX1, ZIC1

Gene set: LINC02587
